Relations of Homo sapiens FKBP3 in MSigDB transcription factor motif sets, through Pathway Commons

FKBP3 has its expression controlled by CEBPA; HIF1A; IL10; MEIS1; SP1; TFAP4; TGIF1; ZEB1.